TT2609-C02
Homo sapiens, Harmonizome dataset COSMIC Cell Line Gene Mutation Profiles

cell line derived from thyroid (Cancer Cell Line Encyclopedia)

Set type: cell line
Association: gene-cell line associations by mutation of gene in cell line
Measurement: gene mutation by data aggregation

Genes (407):
BIN3 ZNF823 COPA CEP128 DMBT1 SYTL2 ANKMY1 TRIM56 LHX9 TMEM67 TMEM145 VPS13D NRAS AEBP2 HEATR4 PTH ACAD9 OR13G1 SPMAP2 KRT19 ZIC2 ADAP1 ACP6 KRTAP5-10 CNTNAP3B
PRKAA2 POM121L2 MYRIP PKHD1 UNC80 CT47B1 CDC42BPG CTNND1 ZNF282 KDM2A CCDC66 CCNT1 TTI1 LRRC38 TRPS1 LHFPL2 SLURP1 FGF12 ATG9A ACTR1B ERICH6 MYH4 CYP24A1 RB1CC1 ZNF346
DENND4A SLAIN2 E2F4 RLF RXFP2 ULK1 NELFE DAB2IP GALNT11 HECW2 EFL1 BCAT1 JMJD7-PLA2G4B ECHS1 PCM1 CATSPERG HEG1 ABCA5 ACTBL2 KIF5B TTLL13 FRAS1 SYNJ1 MYCBP2 CFAP46
EML5 PINK1 CD276 PPA2 SLC26A9 DALRD3 IL17RC ZNF831 RC3H1 AGL SLC17A1 CGAS RIPOR1 KLRC3 DDX39B RXRG ZIM2 CACNA1E RAPGEF2 PREX2 FER1L6 EFCAB5 USH2A TMPRSS9 NLRP12
GJA10 CUEDC2 TENM1 TGM4 LAMC3 FDFT1 CGN LIF ZNF208 ZNF496 ZP4 ZNF107 KCNMA1 MYO7A INPPL1 GPR107 WDFY3 TRIP4 ZNF562 EPHA4 ZNF236 SPIDR TRAF3IP2 SLC26A2 HSP90B1
LRR1 CSRNP3 GABRA5 HSP90AA1 TP53BP2 U2SURP ANKHD1-EIF4EBP3 KIF18A OR2T5 ATP6V1H ISLR2 KIF11 PLEC NOP58 MEX3C ZDHHC11B GRINA GCKR MACF1 AGO1 DOCK6 EPB41L4B CR2 HACD2 ELP3
SETX CDCP1 PRLR LCE1C PPP4R3A CADPS2 TOMM20L SLC35G5 ZNF491 RGS17 TM4SF19 DMXL2 KCNH8 AHCTF1 TRAFD1 RSF1 COL21A1 SYCP2 RGPD3 SYT16 MATCAP1 EFCAB6 LCA5 TECRL OR2A25
SLAMF7 PCDH15 FBXO10 MYPN TXN OR6P1 CCDC40 DNAH3 FCGBP UNC13A KCNS2 HOOK3 PELP1 FCGR2A ANKEF1 ATXN3 ZNF534 PCDH8 CBLB ABCC4 CAMSAP2 ABI3 MSGN1 PEG3 TP53
SLCO5A1 DNER OR3A1 HLA-C SCAF4 PDZD2 ADD1 NRXN1 SF3B2 ITLN1 ZNF554 ZNF285 BICD2 MYO1A PAK3 KCNJ16 ARHGAP35 RNF148 BCAP31 GRIK1 OSBPL7 BIRC6 SMARCAL1 PTPRK PRAMEF1
SLC26A11 ABR ANKHD1 TEX15 PLEKHH2 CCDC175 OR10G7 DCP1A CSMD3 HEATR1 SCN7A TSNAX ZNF565 ZNF557 TRAM2 CDH8 MYH11 LOC81691 COL9A1 COL5A3 ELP1 DDX28 IQUB TBC1D22A GUCY2C
S100A8 HECTD3 TNFRSF1A STYK1 OR5H14 USP13 ANKRD44 OR5D14 PCBP4 KCNK6 SNED1 WWC3 HMGA2 WDR45 MUC12 FABP4 SLC26A8 P2RY12 AMIGO2 COL18A1-AS1 IFT140 GPNMB NFKBIB KCTD20 CSNK2A1
SYT9 AGBL5 GOLGA4 ABCB1 OTOP2 F5 POTEJ VSIG1 MRRFP1 HERC1 KIAA1958 TFIP11 CDH17 MBNL1 RBM12B TECPR2 PSMA6 ACSS1 WAS TOM1L2 CORIN GREB1L SLC34A2 CLEC4D MDN1
IFRD1 ZNF836 TOMM5 TM2D3 CCDC73 NAP1L3 ANKRD27 CLUL1 PCDHGA3 GPATCH1 DNASE1L1 S1PR4 ERAP1 KLHL40 PRDM7 AXDND1 FZR1 CSMD2 SETD1A PRRC2C MUC16 IFNAR2 HEPHL1 RTN4 MAP7
GPR132 FAT3 CACNA2D2 NUMBL TAF15 KRTAP5-2 ZNF799 NACA ADAMTSL2 INTS5 CCT7 MUC4 TTN TSKS PNISR ETS1 KRTAP10-7 PTCH2 SPRTN DENND10 SCNN1G ECPAS ADAM9 CCDC30 CCDC180
GAREM2 FOXQ1 PPIL4 KRT10-AS1 ITGA3 CMYA5 PCDHB4 NOC4L PPP3CB BNC2 LGSN ICE2 TPP2 ST3GAL2 DDOST LRP5 MLYCD ZSCAN10 TRANK1 ALKBH6 NAV3 GARIN1A MEF2C ACSM2B ITPR2
KANSL3 FLRT3 ABCC12 CLTCL1 HTR3B MYH9 COPS2 LZTS1 FAM149A MICAL2 BPTF GRID2 KIR3DL1 ZFAND4 CDR2L SENP7 COL16A1 PTPRD KMT2D LAMB2 ADPRH ZNF335 EDEM3 RTL9 SGIP1
WDR1 SFTPB BRD9 CMAS SEL1L PRKDC ALDH5A1
